# ZNF648 (zinc finger protein 648)

Organism: Homo sapiens
Source: ChEA3 tissue library, other lower GI
Content: genes co-expressed with the factor in samples of this tissue

Co-expressed genes (300):
BNIP3P19 DIO2 UBE2U HMGB1P17 MKI67P1 CTD-3244O18.5 AC009518.2 RP1-125I3.4 FYTTD1P1 SNRPGP10 RP11-793H4.1 KMO PGR GSTA10P AC007204.3 RP11-126O22.1 ANKRD30BP3 CTC-338M12.13 RP11-126O22.8 CTD-2026D23.1 RPL21P43 CTD-2367A17.1 CT47A11 CTD-2299I21.1 SUB1P1
RPS15AP32 PRR23B RP11-576N17.4 MRPL35P4 AC099799.1 RP11-746P2.3 AC006466.5 STXBP5L RP11-331H2.4 ASNSP3 RAP1BP2 CYCSP41 OR51L1 ZNF849P DNAJC10 VN1R46P RP11-35N6.6 AC084121.17 ABCC12 CCNG2P1 MTND3P17 CYCSP51 CTD-2517O10.5 TRMT9B TRAJ55
RPS20P2 GNL2P1 TAS2R39 Z95704.3 PHF5AP1 GPRC6A FBXL21P UBE2FP3 DMRTB1 ST8SIA6 RP11-399E6.2 RP11-386M24.1 RP11-161H23.8 AC079753.5 VN1R93P MSANTD3-TMEFF1 MTND5P30 RP11-3B12.4 LDHAP1 RP11-447H19.3 ARHGAP42P2 NF1P1 DUXAP4 SLC25A31 MTPN
CTC-352P4.1 EDAR FMO8P RP11-244K5.7 DDX6P2 ZNF519P4 OR5AK4P ZPBP EDDM3B RP11-420K14.3 FCF1P10 SUMO1P4 FAM13B ETNPPL PGRMC1 OR7E110P NPM1P9 RP13-379L11.3 RP11-597K23.1 CTC-575C13.4 TRGVB RP11-510N19.3 SLC39A6 CPXCR1 TCAF1
LRIT3 TMEFF1 RP11-472F19.1 DDX4 GJD2 RP11-753C18.8 AC005357.1 RP11-140C5.3 EPHA5 RP11-138H8.4 RP4-813F11.3 RPL12P9 RP11-302K17.3 ADAMTS20 RP11-111E14.2 DPY19L1 KIF14 RP11-147L13.7 STMN1P2 SEC63P2 SNRPGP5 RP5-964H19.2 MSX2 RP11-278J20.2 DEFB107B
RP11-420C9.1 TOMM20P3 CYP1D1P CT55 PSIP1 MRPS6P4 OR4C4P DEFB107A MRAP2 MTCO2P27 RP11-613F22.6 RP1-91J24.1 CTC-441N14.4 THAP12P5 CTD-2342I9.1 HNRNPA1P4 MTND3P4 CMB9-14B22.1 RP3-347M6.3 RBM11 CTD-2561J22.1 CBLN4 RABEPKP1 CTD-2619J13.1 CRISPLD1
BNIP3P18 ISOC1 CTD-2293H3.3 SFRP4 CCNB1IP1P2 RSL24D1P5 AC016561.1 AADACL3 KIF11 SEPTIN14P2 MCIDAS SULT6B1 AC024162.2 CYCSP34 C1GALT1P1 CUBNP3 DUXAP6 GLYATL1B NHS CENPE SMCO3 TTK MAGEA8 ANP32E RP11-166N6.1
RP11-500K19.2 RP11-60E8.3 RP5-966M1.5 GINS1 CPM RP11-601I15.1 GASK1B CTD-2282P23.1 EIF4EP4 RPS29P2 EDNRA AC020915.2 CDK1 RP11-478C6.6 RANP4 SMC4 TMEM26 SERTM1 CTD-3105H18.5 LAMTOR3P1 P2RY14 HESX1 CALM1P1 ARHGAP11A RP11-54O7.10
MMP16 TMPRSS11CP RP11-330M2.3 HMGN1 CCNA2 RP11-266L9.3 NF1P9 VWC2 ST6GAL2 SHCBP1 TOP2A HMGN1P13 NUF2 HDAC2 SNRPGP13 RGS7BP FAM81A MYEF2 C18orf54 CTD-2124B8.2 OR2T8 STT3B HMMR RP4-581O6.1 TLK1P1
PCDH19 ZNF732 RP11-61D1.3 TRAV39 AC005077.8 AC007395.4 DEPDC1 CR848007.5 AF224669.3 RP11-632K21.3 ZNF209P LIMS1 RP11-848P1.7 PLK4 CCDC138 VWDE VN1R107P TEX56P RP11-137L10.5 MARCKS VN1R90P MORF4L1P4 RP11-611L7.2 EIF4EP5 AC073415.2
FANCL BNIP3P29 NUDT21 E2F7 DEK ZNF367 HSF5 PNISR MDM2 RUMY3 RP3-382I10.3 LHX9 CENPA ANKRD29 FAM217A RBBP4 DSG4 PABIR2 SNRPFP4 ARL15 RP11-798K23.5 MUC15 HMGN1P35 SLC27A6 CEP55
USP8P1 BNIP3P15 RP11-50B3.1 RP11-707G14.8 TMEM200A RP11-797H7.1 GAGE12E DDIAS FMO6P PTGES3P5 ARMCX3 RP11-388G3.1 GRB14 RP11-46I8.1 CTC-370J7.1 ZNF300 RP11-1217F2.22 IFT80 HTR1F RP11-173M1.5 ZNF833P ITGA6 ZNF730 MTND2P19 DBX2
